GO term: NuRD complex
Species: Xenopus tropicalis
Database: Gene Ontology annotations
Description: An approximately 2 MDa multi-subunit complex that exhibits ATP-dependent chromatin remodeling activity in addition to histone deacetylase (HDAC) activity, and has been shown to establish transcriptional repression of a number of target genes in vertebrates, invertebrates and fungi. Amongst its subunits, the NuRD complex contains histone deacetylases, histone binding proteins and Mi-2-like proteins.
Identifier: GO:0016581
Synonyms: NRD complex; nucleosome remodeling and histone deacetylation complex
Parent terms: is a histone deacetylase complex; is a transcription regulator complex; is a CHD-type complex
Aspect: cellular component
Evidence codes: IBA biological aspect of ancestor; ISS sequence or structural similarity

Genes annotated directly (1):
- rbbp7 (retinoblastoma binding protein 7): part of, ISS; IBA

Genes annotated directly: part of, IBA (10):
- chd3 (chromodomain helicase DNA binding protein 3)
- chd4 (chromodomain helicase DNA binding protein 4)
- chd5 (chromodomain helicase DNA binding protein 5)
- gatad2a (GATA zinc finger domain containing 2A)
- gatad2b (GATA zinc finger domain containing 2B)
- hdac1 (histone deacetylase 1)
- hdac2 (histone deacetylase 2)
- mta1 (metastasis associated 1)
- mta2 (metastasis associated 1 family member 2)
- rbbp4 (retinoblastoma binding protein 4)
